Pelomedusa subrufa: curated Gene Ontology annotations
Source: UniProt-GOA
Evidence codes: ISS sequence or structural similarity

mitochondrial inner membrane (cellular component, GO:0005743)
- MT-CO3 (Cytochrome c oxidase subunit 3): located in, ISS
- MT-CYB (Cytochrome b): located in, ISS
- MT-CO2 (Cytochrome c oxidase subunit 2): located in, ISS
- MT-CO1 (Cytochrome c oxidase subunit 1): located in, ISS

proton-transporting ATP synthase complex (cellular component, GO:0045259)
- MT-ATP6 (ATP synthase F(0) complex subunit a): part of, ISS

respiratory chain complex IV (cellular component, GO:0045277)
- MT-CO3: part of, ISS
- MT-CO2: part of, ISS
- MT-CO1: part of, ISS

proton motive force-driven ATP synthesis (biological process, GO:0015986)
- MT-ATP6: involved in, ISS

proton transmembrane transport (biological process, GO:1902600)
- MT-ATP6: involved in, ISS

cytochrome-c oxidase activity (molecular function, GO:0004129)
- MT-CO3: enables, ISS
- MT-CO2: enables, ISS
- MT-CO1: enables, ISS

proton channel activity (molecular function, GO:0015252)
- MT-ATP6: enables, ISS
